PMC6437734 F1
Homo sapiens, Enrichr library PFOCR Pathways 2023

Study: PMC6437734
Set type: genes read from a pathway figure of a published paper
Resource: https://pfocr.wikipathways.org/

Genes (9):
CD14, IRAK4, MDM2, MKKS, MYD88, PTEN, TAB2, TAB3, TRAF6
